Organism: Sus scrofa
Source: Gene Ontology annotations
Aspect: cellular component
Evidence codes: IEA electronic annotation; ISS sequence or structural similarity

Genes annotated directly (1):
- HYAL1 (hyaluronidase 1): located in, IEA; ISS

GO term: hyaluranon cable
A cable structure, surrounding some cell types (e.g. proximal or bronchial tubular epithelial cells), and composed of hyaluranon (HA), a ubiquitous connective tissue glycosaminoglycan.
Identifier: GO:0036117
Synonyms: HA cable
Parent terms: is a cellular anatomical structure; part of extracellular region
